microRNA set: NONMMUG024044
Species: Mus musculus
Database: miEAA, NPInter mature

microRNAs (7):
mmu-miR-136-5p, mmu-miR-146a-5p, mmu-miR-146b-5p, mmu-miR-218-5p, mmu-miR-379-5p, mmu-miR-411-3p, mmu-miR-7002-3p
